# RNASE4

Organism: Homo sapiens
Source: miEAA, miRTarBase mature

microRNAs (3):
hsa-miR-192-5p, hsa-miR-215-5p, hsa-miR-335-5p
